Organism: Mus musculus
Source: Mouse Genome Informatics, Mammalian Phenotype annotations of single-gene genotypes

Genes whose perturbation gives this phenotype (8):
- Casp3 (caspase 3): Casp3<tm1Flv>/Casp3<tm1Flv> PMID:15599395
- Dmp1 (dentin matrix protein 1): Dmp1<tm1Mis>/Dmp1<tm1Mis> PMID:21542006
- Gsta4 (glutathione S-transferase, alpha 4): Gsta4<tm1Pzim>/Gsta4<tm1Pzim> PMID:14761685
- Il6st (interleukin 6 signal transducer): Il6st<tm1Kish>/Il6st<tm1Kish> PMID:14617570
- Khdrbs1 (KH domain containing, RNA binding, signal transduction associated 1): Khdrbs1<tm1Rchd>/Khdrbs1<tm1Rchd> PMID:16362077
- Mzf1 (myeloid zinc finger 1): Mzf1<tm1Ppp>/Mzf1<tm1Ppp> PMID:11445537
- Nlk (nemo like kinase): Nlk<tm1Tbo>/Nlk<tm1Tbo> PMID:11745377
- Pparg (peroxisome proliferator activated receptor gamma): Pparg<tm1Tka>/Pparg<+> PMID:15067317

Further genes annotated to more specific terms (1):
Procr

Phenotype: abnormal bone marrow development
anomaly in the formation of the soft, pulpy tissue filling the medullary cavities of bones
Identifier: MP:0000168
Synonyms: abnormal bone marrow formation
Parent terms: is a abnormal lymph organ development
Child terms with annotated genes: bone marrow failure (1)
